Organism: Homo sapiens
Source: miEAA, GO Annotations indirect mature

microRNAs (7):
hsa-let-7a-5p hsa-miR-26b-5p hsa-miR-30a-5p hsa-miR-30b-5p hsa-miR-30c-5p hsa-miR-30d-5p hsa-miR-30e-5p

microRNA set: GDP-fucose import into Golgi lumen (GO:0036085)
